microRNA set: GUGACUG
Species: Rattus norvegicus
Database: miEAA, miRBase Seed family mature

microRNAs (1):
rno-miR-134-5p
